spermatogenic failure 59
Homo sapiens, GenCC gene-disease validity submissions

Identifier: MONDO:0030492

Genes (1):
- TERB2 (telomere repeat binding bouquet formation protein 2): moderate (autosomal recessive, PanelApp Australia) PMID:33211200
